Organism: Danio rerio
Source: FishEnrichr library GO Molecular Function 2018
Set type: genes annotated to a Gene Ontology molecular function

Genes (14):
alg1, alg12, alg2, alg3, alg9, dpm1, dpm2, dpm3, dpy19l1l, dpy19l3, pigb, pigv, pomt1, pomt2

Gene list: mannosyltransferase activity (GO:0000030)
